Gene list: Superior mesenteric artery syndrome
Species: Homo sapiens
Database: Enrichr library Rare Diseases AutoRIF Gene Lists
Set type: genes associated with a disease
Resource: https://amp.pharm.mssm.edu/geneshot/

Genes (119):
- TGFBR1 (transforming growth factor beta receptor 1)
- BSN (bassoon presynaptic cytomatrix protein)
- CHAD (chondroadherin)
- FES (FES proto-oncogene, tyrosine kinase)
- ARC (activity regulated cytoskeleton associated protein)
- RHOA (ras homolog family member A)
- PDGFRB (platelet derived growth factor receptor beta)
- PTS (6-pyruvoyltetrahydropterin synthase)
- VIP (vasoactive intestinal peptide)
- FRY (FRY microtubule binding protein)
- NOTCH2 (notch receptor 2)
- GRP (gastrin releasing peptide)
- NFE2L2 (NFE2 like bZIP transcription factor 2)
- VAPA (VAMP associated protein A)
- FABP7 (fatty acid binding protein 7)
- MARCO (macrophage receptor with collagenous structure)
- BCR (BCR activator of RhoGEF and GTPase)
- ANG (angiogenin)
- LUM (lumican)
- CHIA (chitinase acidic)
- TEC (tec protein tyrosine kinase)
- JAG1 (jagged canonical Notch ligand 1)
- PTGS2 (prostaglandin-endoperoxide synthase 2)
- MAG (myelin associated glycoprotein)
- CIRBP (cold inducible RNA binding protein)
- NMS (neuromedin S)
- CXCL2 (C-X-C motif chemokine ligand 2)
- AFP (alpha fetoprotein)
- KY (kyphoscoliosis peptidase)
- MAK (male germ cell associated kinase)
- AGA (aspartylglucosaminidase)
- SMAD3 (SMAD family member 3)
- COL3A1 (collagen type III alpha 1 chain)
- COIL (coilin)
- TNF (tumor necrosis factor)
- GDA (guanine deaminase)
- DMD (dystrophin)
- FAU (FAU ubiquitin like and ribosomal protein S30 fusion)
- ICAM1 (intercellular adhesion molecule 1)
- NPY (neuropeptide Y)
- CXCL1 (C-X-C motif chemokine ligand 1)
- CAPS (calcyphosine)
- MUC2 (mucin 2, oligomeric mucus/gel-forming)
- DBH (dopamine beta-hydroxylase)
- APC (APC regulator of Wnt signaling pathway)
- CD34 (CD34 molecule)
- HMOX1 (heme oxygenase 1)
- PDGFRA (platelet derived growth factor receptor alpha)
- ACO2 (aconitase 2)
- HBEGF (heparin binding EGF like growth factor)
- GAN (gigaxonin)
- HEBP1 (heme binding protein 1)
- MKI67 (marker of proliferation Ki-67)
- MAL (mal, T cell differentiation protein (MAL blood group))
- CASP3 (caspase 3)
- PAM (peptidylglycine alpha-amidating monooxygenase)
- P2RY2 (purinergic receptor P2Y2)
- ACR (acrosin)
- SNAP25 (synaptosome associated protein 25)
- REN (renin)
- STAR (steroidogenic acute regulatory protein)
- AMBP (alpha-1-microglobulin/bikunin precursor)
- MPO (myeloperoxidase)
- TGFBR2 (transforming growth factor beta receptor 2)
- PRKAR1A (protein kinase cAMP-dependent type I regulatory subunit alpha)
- PRKN (parkin RBR E3 ubiquitin protein ligase)
- HIF1A (hypoxia inducible factor 1 subunit alpha)
- P2RX7 (purinergic receptor P2X 7)
- PVR (PVR cell adhesion molecule)
- MSN (moesin)
- NOS2 (nitric oxide synthase 2)
- RHO (rhodopsin)
- OSCAR (osteoclast associated Ig-like receptor)
- MOS (MOS proto-oncogene, serine/threonine kinase)
- NOTO (notochord homeobox)
- SOCS3 (suppressor of cytokine signaling 3)
- IL10 (interleukin 10)
- CDX2 (caudal type homeobox 2)
- POLE (DNA polymerase epsilon, catalytic subunit)
- RAN (RAN, member RAS oncogene family)
- MSC (musculin)
- FKBP14 (FKBP prolyl isomerase 14)
- CCK (cholecystokinin)
- MIP (major intrinsic protein of lens fiber)
- GEM (GTP binding protein overexpressed in skeletal muscle)
- CAST (calpastatin)
- NODAL (nodal growth differentiation factor)
- SACS (sacsin molecular chaperone)
- SRL (sarcalumenin)
- FGFR1 (fibroblast growth factor receptor 1)
- MEN1 (menin 1)
- MUC6 (mucin 6, oligomeric mucus/gel-forming (gene/pseudogene))
- CCL4 (C-C motif chemokine ligand 4)
- KIT (KIT proto-oncogene, receptor tyrosine kinase)
- HPN (hepsin)
- TTPA (alpha tocopherol transfer protein)
- MTHFR (methylenetetrahydrofolate reductase)
- CHUK (component of inhibitor of nuclear factor kappa B kinase complex)
- IL18 (interleukin 18)
- IGFBP3 (insulin like growth factor binding protein 3)
- ACTA2 (actin alpha 2, smooth muscle)
- HMGB1 (high mobility group box 1)
- COL5A1 (collagen type V alpha 1 chain)
- AUH (AU RNA binding methylglutaconyl-CoA hydratase)
- MVD (mevalonate diphosphate decarboxylase)
- BAD (BCL2 associated agonist of cell death)
- MUC5AC (mucin 5AC, oligomeric mucus/gel-forming)
- RELA (RELA proto-oncogene, NF-kB subunit)
- GK (glycerol kinase)
- NOS3 (nitric oxide synthase 3)
- SRI (sorcin)
- CD4 (CD4 molecule)
- POMC (proopiomelanocortin)
- C3 (complement C3)
- CBLIF (cobalamin binding intrinsic factor)
- EGF (epidermal growth factor)
- ABO (ABO, alpha 1-3-N-acetylgalactosaminyltransferase and alpha 1-3-galactosyltransferase)
- CEACAM5 (CEA cell adhesion molecule 5)
- TRPV4 (transient receptor potential cation channel subfamily V member 4)
